glucose metabolic process
Canis lupus familiaris, Gene Ontology annotations

The chemical reactions and pathways involving glucose, the aldohexose gluco-hexose. D-glucose is dextrorotatory and is sometimes known as dextrose; it is an important source of energy for living organisms and is found free as well as combined in homo- and hetero-oligosaccharides and polysaccharides.

Identifier: GO:0006006
Synonyms: cellular glucose metabolic process; glucose metabolism
Parent terms: is a hexose metabolic process
Child terms with annotated genes: glucose catabolic process (11); gluconeogenesis (20)
Aspect: biological process
Evidence codes: IBA biological aspect of ancestor; IEA electronic annotation; ISS sequence or structural similarity

Genes annotated directly (6):
- FBN3 (fibrillin 3): involved in, IBA
- G6PD (glucose-6-phosphate dehydrogenase): involved in, IEA; IBA
- FBN2 (fibrillin 2): involved in, IBA
- FBN1 (fibrillin 1): involved in, IBA
- TFAP2B (transcription factor AP-2 beta): involved in, IEA; ISS
- H6PD (hexose-6-phosphate dehydrogenase/glucose 1-dehydrogenase): involved in, IEA; IBA

Genes annotated directly: involved in, IBA; IEA (8):
ADPGK, CBR2, DCXR, GDPGP1, HK1, HK2, HK3, HKDC1

Genes annotated directly: involved in, IEA (19):
- A0A8I3N5H2
- A0A8I3NBV4
- A0A8I3P6L0
- A0A8I3PZE8
- GALM (galactose mutarotase)
- GAPDH (glyceraldehyde-3-phosphate dehydrogenase)
- GAPDHS (glyceraldehyde-3-phosphate dehydrogenase, spermatogenic)
- GCK (glucokinase)
- KCNJ11 (potassium inwardly rectifying channel subfamily J member 11)
- KCNQ1 (potassium voltage-gated channel subfamily Q member 1)
- LOC100683724 (glyceraldehyde-3-phosphate dehydrogenase-like)
- LOC100688969 (glyceraldehyde-3-phosphate dehydrogenase-like)
- LOC106558049 (glyceraldehyde-3-phosphate dehydrogenase-like)
- LOC106558132 (glyceraldehyde-3-phosphate dehydrogenase-like)
- LOC106560188 (glyceraldehyde-3-phosphate dehydrogenase-like)
- LOC119877479 (glyceraldehyde-3-phosphate dehydrogenase)
- LOC477441 (glyceraldehyde-3-phosphate dehydrogenase-like)
- OAS1 (2'-5'-oligoadenylate synthetase 1)
- PCK1 (phosphoenolpyruvate carboxykinase 1)

Further genes annotated to more specific terms (24):
G6PC1, CRY1, SLC25A11, LRP5, PGK1, CRTC2, A0A8I3PH64, PC, PFKP, PPARGC1A, GOT1, TPI1, A0A8I3MNX6, G6PC3, FBP2, PFKM, PCK2, PGK2, FBP1, PGAM2, G6PC2, PFKL, GPI, PGAM1
